Organism: Mus musculus
Source: miEAA, miRBase Seed family mature

microRNAs (4):
mmu-miR-6941-5p, mmu-miR-7023-5p, mmu-miR-7024-5p, mmu-miR-7119-5p

microRNA set: UGGGGGA
